Organism: Saccharomyces cerevisiae
Source: YeastEnrichr library PPI Hubs BioGRID 2018
Set type: interaction partners of the named gene

Genes (88):
- AAG1 (TORC1-signaling effector AAG1)
- AHA1 (Aha1p)
- ALD6 (aldehyde dehydrogenase (NADP(+)) ALD6)
- ARO1 (pentafunctional protein ARO1p)
- ARP2 (actin-related protein 2)
- ARP4 (Arp4p)
- ATG12 (Atg12p)
- BRE5 (Bre5p)
- CAR1 (arginase)
- CEF1 (Cef1p)
- CHK1 (serine/threonine protein kinase CHK1)
- CLA4 (serine/threonine protein kinase CLA4)
- CLC1 (clathrin light chain CLC1)
- CPA2 (carbamoyl-phosphate synthase (glutamine-hydrolyzing) CPA2)
- CSE4 (centromeric DNA-binding histone H3-like protein CSE4)
- DBF2 (serine/threonine-protein kinase DBF2)
- DED81 (asparagine--tRNA ligase DED81)
- EMW1 (tetratricopeptide repeat-containing protein EMW1)
- ESF1 (pre-rRNA-processing protein ESF1)
- ESP1 (separase)
- GCN1 (Gcn1p)
- GCN5 (histone acetyltransferase GCN5)
- GLT1 (glutamate synthase (NADH))
- HHT1 (histone H3)
- HHT2 (histone H3)
- HSP82 (Hsp90 family chaperone HSP82)
- IES3 (Ies3p)
- INO80 (chromatin-remodeling ATPase INO80)
- ISR1 (putative protein kinase ISR1)
- KDX1 (putative protein kinase KDX1)
- KSS1 (mitogen-activated serine/threonine-protein kinase KSS1)
- LCB2 (serine C-palmitoyltransferase LCB2)
- LYS12 (homoisocitrate dehydrogenase)
- MAE1 (malate dehydrogenase (oxaloacetate-decarboxylating))
- MMS22 (Mms22p)
- MSN5 (karyopherin MSN5)
- PDC2 (Pdc2p)
- PMP1 (proteolipid ATPase)
- PRR1 (serine/threonine protein kinase PRR1)
- PRS3 (ribose phosphate diphosphokinase subunit PRS3)
- PSA1 (mannose-1-phosphate guanylyltransferase)
- PSE1 (importin PSE1)
- PUF2 (Puf2p)
- PUF3 (mRNA-binding protein PUF3)
- RAD51 (recombinase RAD51)
- RLP7 (Rlp7p)
- RPA135 (DNA-directed RNA polymerase I core subunit RPA135)
- RPB2 (DNA-directed RNA polymerase II core subunit RPB2)
- RPC40 (DNA-directed RNA polymerase core subunit RPC40)
- RPL18A (60S ribosomal protein eL18 RPL18A)
- RPL23A (60S ribosomal protein uL14 RPL23A)
- RPL40A (ubiquitin-60S ribosomal protein eL40 RPL40A fusion protein)
- RPN1 (proteasome regulatory particle base subunit RPN1)
- RPN10 (proteasome regulatory particle base subunit RPN10)
- RPN11 (proteasome regulatory particle lid subunit RPN11)
- RPT5 (proteasome regulatory particle base subunit RPT5)
- RVB1 (RuvB family ATP-dependent DNA helicase pontin)
- RVB2 (RuvB family ATP-dependent DNA helicase reptin)
- SAM1 (methionine adenosyltransferase SAM1)
- SBP1 (Sbp1p)
- SEC7 (Arf family guanine nucleotide exchange factor SEC7)
- SET4 (Set4p)
- SGF29 (Sgf29p)
- SGF73 (deubiquitination module subunit SGF73)
- SHM2 (glycine hydroxymethyltransferase SHM2)
- SPB4 (ATP-dependent RNA helicase SPB4)
- SPT10 (Spt10p)
- SPT21 (Spt21p)
- SPT7 (SAGA histone acetyltransferase complex subunit SPT7)
- SPT8 (SAGA complex subunit SPT8)
- SSB1 (Hsp70 family ATPase SSB1)
- SSB2 (Hsp70 family ATPase SSB2)
- SST2 (GTPase-activating protein SST2)
- SUP35 (translation termination factor GTPase eRF3)
- SUS1 (Sus1p)
- TAF5 (chromatin modification protein)
- TEF4 (translation elongation factor EF1B gamma)
- TIF4631 (translation initiation factor eIF4G)
- TRP3 (bifunctional anthranilate synthase/indole-3-glycerol-phosphate synthase)
- TUB3 (alpha-tubulin TUB3)
- UBC
- UBP3 (mRNA-binding ubiquitin-specific protease UBP3)
- UBP8 (ubiquitin-specific protease UBP8)
- URE2 (glutathione peroxidase)
- VID24 (glucose-induced degradation complex subunit VID24)
- VPS13 (membrane morphogenesis protein VPS13)
- YGL081W (uncharacterized protein)
- YHB1 (flavohemoglobin)

Gene set: GFA1
